Organism: Homo sapiens
Source: Alliance of Genome Resources disease annotations
Evidence codes: IEA electronic annotation

Associated genes (1):
- LRP1 (LDL receptor related protein 1): implicated via orthology, IEA based on Lrp1 (Mmu)

Disease: omphalocele
A physical disorder characterized by a defect in the development of the abdominal wall muscles, resulting in the intestines, liver and other organs to remain outside of the abdomen in a sac.
Identifier: DOID:0060327
Synonyms: exomphalos; omphalocoele
Parent terms: is a physical disorder; is a Anatomical Pathological Conditions
